Organism: Homo sapiens
Source: ChEA3, Enrichr query co-occurrence library
Content: the 300 genes that most often appear with the factor in gene lists submitted for enrichment analysis

Co-occurring genes (295):
OLIG1, NPPC, SOX2, LPAR1, PLPPR3, MRTFA, CACNA1A, EGR1, FOS, BHLHE40, SOX8, ASCL1, SOX10, CDKN1A, NCOA3, KLF4, ATF3, NR4A2, SOX9, PAX6, EGR2, JUN, CCND1, PDGFRA, PXDN,
INSM1, DUSP6, BCAN, SOX11, LHX2, LHFPL3, HOOK2, GAD1, POU3F3, CA2, PTPRZ1, SLC1A3, ETV5, CLDN11, EGR3, POU3F2, EPAS1, SALL1, ZIC1, ID3, MAFB, MYC, DLX1, NCAM1, SGK1,
ENPP2, AURKB, CD9, FABP7, TCF7L2, HEY1, FZD9, ID4, DPYSL2, SFRP1, SOX6, DLEC1, ADM, NDRG1, MEIS1, LRIG1, NEFL, CCND2, PCDH8, GATD3, FGFR2, SEMA6A, VCAN, SALL3, CEBPB,
CREB5, ONECUT2, NR2F2, VEGFA, BCL11A, NFIB, BMP7, SLC6A1, JUNB, EBF3, EOMES, RFX4, CXXC1, DUSP12, SOX1, NTN1, SERPINE2, PTP4A3, OLFM1, GPRC5B, PROX1, EDNRB, RUNX1, GATA3, NEUROD1,
NPTX2, PLP1, PXMP2, GSN, DDIT4, MOG, NTRK2, OTX2, ID1, ID2, ZFP36L1, CXCR4, EBF1, NR4A1, NR2F1, APOD, CHD6, CRMP1, WT1, RHOU, ZEB2, NR2E1, GAD2, BDNF, NOL3,
NGFR, SULF2, ETV1, OSER1, KCNJ10, LMO2, PRKCSH, GPR37, DDR2, HRK, SOX21, EFHD1, PLLP, LEF1, EN2, DLL1, MYB, GFAP, TRIB2, CDH4, NFIX, FOXG1, TUBB2B, NRN1, ADAMTS1,
SERPINB8, BHLHE22, LHX5, EFNA2, MSX1, GBX2, WSCD1, CEBPD, PAX3, GRIK3, FOSB, MYCN, BCL6, NOTCH1, DPP6, POU3F1, VGF, PLEKHB1, S100B, BCL11B, BASP1, MLF2, HTRA1, ADGRB1, ITM2C,
PADI2, ZBTB16, CCL2, SLC1A2, TXNIP, TBX3, CELSR1, IGFBP3, CLU, TFAP2C, ETV4, EMX2, CD44, FGFR3, PPARG, GATA2, CDKN1C, MAPT, IER3, SOCS3, DLX2, LGALS12, NEUROD2, CDH19, FOXA2,
NEUROG2, SLC6A2, ZIC2, HES5, ANK1, CPM, GAP43, ERCC2, MAF, MOBP, CCN2, MEIS2, SLC7A5, RORA, LZTS1, GJA1, TFAP2A, CNTN2, MN1, RARA, FGFR1, MSC, PTGS2, PREX1, NNAT,
RAP1GAP, NRG1, SPOCK1, LFNG, FSCN1, IGFBP5, RGS16, NR5A1, CXCL12, SMAD3, GADD45G, DUSP5, SDC4, GPM6A, COL9A3, PITX2, FOSL2, TTYH1, ADGRG1, TUBB4A, THBS1, PPP1R16B, PCDH17, GADD45B, SLC7A11,
SMIM29, LGALSL, TINAGL1, GRM3, PKN1, LPL, PLXNC1, HEY2, TWIST1, TGFBI, ABCB1, GDF15, C1QL1, DPYSL3, HHIP, PLPP3, EMP1, NFIA, CEBPA, RORB, PAX7, DPYSL5, CUX2, NPAS3, CNTN1,
EPHB1, ELAVL2, DMRTA2, B3GAT1, TBX2, PIK3R1, FANCA, SEZ6L, TAC1, GAS7, NEFM, PRKCB, CDK5R2, KLF2, NFIL3, CMTM5, CYP1B1, MAP7, IGFBP2, CACNA2D3

Transcription factor: OLIG2 (oligodendrocyte transcription factor 2)
